Organism: Homo sapiens
Source: miEAA, miRWalk GO mature

microRNAs (16):
hsa-let-7b-5p hsa-miR-124-3p hsa-miR-1256 hsa-miR-1260b hsa-miR-155-5p hsa-miR-17-3p hsa-miR-17-5p hsa-miR-21-5p hsa-miR-221-3p hsa-miR-222-3p hsa-miR-26b-5p hsa-miR-31-5p hsa-miR-335-5p hsa-miR-423-5p hsa-miR-769-3p hsa-miR-98-5p

microRNA set: GO0046813 virion attachment binding of host cell surface receptor
